Organism: Homo sapiens
Source: singleCellBase
Tissue: Intestine

Markers, PMID 33406409 (6):
- CENPF (centromere protein F)
- MKI67 (marker of proliferation Ki-67)
- PHOX2B (paired like homeobox 2B)
- HAND2 (heart and neural crest derivatives expressed 2)
- TOP2A (DNA topoisomerase II alpha)
- TUBB2B (tubulin beta 2B class IIb)

Markers, PMID 33406409 (6):
MKI67, TOP2A, TAGLN, MYH11, ACTG2, CENPF

Markers, PMID 33406409 (6):
ACTG2, GINS2, MYH11, PCLAF, TAGLN, TYMS

Cell type: Cell cycling cells, Intestine
Subtypes: Neural G2M & S-Phase; Muscularis G2M phase; Muscularis S-phase
Papers: Spatiotemporal analysis of Human intestinal development at single-cell resolution
